increased susceptibility to injury
Mus musculus (genes given as human orthologs), Harmonizome dataset MPO Gene-Phenotype Associations

greater than the normal reaction to trauma, especially that by physical means (Mammalian Phenotype Ontology, MP_0005165)

Link: http://www.informatics.jax.org/searches/Phat.cgi?id=MP:0005165
Set type: phenotype
Association: gene-phenotype associations from phenotyping studies of knockout mice
Measurement: association by various assays depending on phenotype

Genes (102):
ABCB10, ABRA, AHR, APLN, ATP2A2, BIRC5, CACNA1A, CAMK2A, CAPN8, CAPN9, CASQ2, CAV1, CCN1, CD19, CD1D, CD274, CD2AP, CD55, CGN, CNR1, CNTF, COL13A1, CR2, CST3, DACT3,
DCR, ENTPD1, ERFE, F2RL1, FAH, FAIM2, FLT1, GFAP, GJA5, GLRX3, GPR22, GPX1, GRM1, GRN, GSN, HRC, HSPA1B, HSPA5, HYOU1, IL10, IL27RA, INPP5F, ITGA1, ITGB3, ITPRIP,
KCNK2, KDR, KLF15, KLHL20, LDB3, LITAF, LTA, MAP3K1, MAPK8, MGMT, MIR22, MYBPC3, MYL2, MYLK3, MYOZ2, NDRG4, NEIL3, NEK6, NFE2L2, NOTCH3, NOX4, PDGFRB, PLA2G4A, PLCE1, PPARGC1A,
PSPN, PTGER2, PTGS1, RAF1, RASSF1, RDH13, REG1B, RYR2, SFTPB, SLC22A4, SLC8A3, SOCS1, SOD3, SPP1, SSPN, STIP1, STUB1, TCAP, TFF2, TFF3, THBS4, TIMP3, TMBIM6, TNF, TRPM2,
TRPV1, UNG
